potassium ion export across plasma membrane
Macaca mulatta, Gene Ontology annotations

The directed movement of potassium ions from inside of a cell, across the plasma membrane and into the extracellular region.

Identifier: GO:0097623
Synonyms: potassium export across plasma membrane; potassium ion export from cell
Parent terms: is a potassium ion transmembrane transport; is a export across plasma membrane
Aspect: biological process
Evidence codes: IBA biological aspect of ancestor; IEA electronic annotation

Genes annotated directly (6):
- KCNQ1 (potassium voltage-gated channel subfamily Q member 1): involved in, IBA; IEA
- KCNE3 (potassium voltage-gated channel subfamily E regulatory subunit 3): involved in, IBA
- KCND3 (potassium voltage-gated channel subfamily D member 3): involved in, IBA; IEA
- KCNE4 (potassium voltage-gated channel subfamily E regulatory subunit 4): involved in, IBA
- MRPS6 (mitochondrial ribosomal protein S6): involved in, IBA; IEA
- KCNE5 (potassium voltage-gated channel subfamily E regulatory subunit 5): involved in, IBA

Genes annotated directly: involved in, IEA (4):
KCNA5 KCNH2 KCNK18 KCNT2
